# METHAQUALONE

Organism: Homo sapiens
Source: Harmonizome dataset DGIdb Drug Targets 2026
Set type: drug
Association: protein-drug associations by data aggregation and curation
Measurement: association by data aggregation

Genes (16):
GABRQ, GABRG1, GABRE, GABRD, GABRB3, GABRB1, GABRG2, GABRP, GABRB2, GABRG3, GABRA4, GABRA6, GABRA3, GABRA5, GABRA2, GABRA1

Link: https://dgidb.org/results?searchType=drug&searchTerms=METHAQUALONE
